Fatal infantile lactic acidosis with methylmalonic aciduria ORPHA:17
Homo sapiens, Enrichr library Orphanet Augmented 2021

Set type: genes associated with a disease
Resource: http://www.orphadata.org/

Genes (101):
MRPS35, NDUFA6, HAX1, NDUFB10, NFU1, SUCLG1, COX6C, NDUFA2, COXFA4, ATP5MC1, DLD, MRPL27, UQCRFS1, NDUFA8, ACAT1, UQCR10, COX6B1, COX14, MCTS1, POMP, FH, NDUFB3, TIMMDC1, MRPL24, HADH,
NDUFB8, NDUFB5, ATP5ME, NDUFAB1, COX16, MRPS7, MTCH2, NDUFC2, SFXN4, MRPL46, COQ5, UQCRC2, COX5B, NDUFV2, ATP5PB, NDUFA12, NDUFS2, CISD1, HADHA, EIF3K, UQCRQ, HINT1, TIMM17A, NDUFS3, ECHS1,
COX4I1, TMEM126A, MRPL15, VDAC2, ATP5MC3, MRPL21, IMMT, MRPL16, COX7A2, PRDX3, TSFM, ETFA, PSMB1, MRPS18B, PDHA1, MRPS33, NDUFB9, MRPL51, GHITM, ATP5MJ, ATP5F1C, NDUFA1, COX7C, MPC2, NDUFS4,
MRPS28, MRPL33, MRPS22, SDHB, ATP5PF, ATP5PO, TXN2, UQCRH, KGD4, NDUFB6, COX17, NDUFC1, HADHB, MRPL40, ATP5MF, TIMM8B, NDUFB2, MDH1, COX7B, COA3, NDUFB4, ATP5MK, SDHD, PRADC1, ATP5MG,
MRPS15
